Organism: Arabidopsis thaliana
Source: Gene Ontology annotations
Aspect: molecular function
Evidence codes: IBA biological aspect of ancestor; IMP mutant phenotype

Genes annotated directly (7):
- GUT1 (Exostosin family protein): enables, IMP PMID:18980662; IBA
- GUT2 (Exostosin family protein): enables, IMP PMID:18980662
- PGSIP1 (plant glycogenin-like starch initiation protein 1): enables, IMP PMID:21124849; IBA
- PGSIP2 (plant glycogenin-like starch initiation protein 2): enables, IBA
- PGSIP3 (plant glycogenin-like starch initiation protein 3): enables, IMP PMID:20852069
- PGSIP4 (plant glycogenin-like starch initiation protein 4): enables, IBA
- PGSIP5 (plant glycogenin-like starch initiation protein 5): enables, IBA

GO term: glucuronoxylan glucuronosyltransferase activity
Catalysis of the transfer of glucuronate to the xylan backbone of glucuronoxylan molecule.
Identifier: GO:0080116
Parent terms: is a glucuronosyltransferase activity
